(S)-2-hydroxy-acid oxidase activity
Canis lupus familiaris, Gene Ontology annotations

Catalysis of the reaction: (S)-2-hydroxy-acid + O2 = 2-oxo acid + H2O2.

Identifier: GO:0003973
Parent terms: is a oxidoreductase activity, acting on the CH-OH group of donors, oxygen as acceptor
Aspect: molecular function
Evidence codes: IBA biological aspect of ancestor; IEA electronic annotation

Genes annotated directly (2):
- HAO1 (hydroxyacid oxidase 1): enables, IEA
- HAO2 (hydroxyacid oxidase 2): enables, IEA; IBA
